Cell type: Intraglomerular mesangial cell, Renal glomerulus
Species: Mus musculus
Database: CellMarker 2.0
Cell Ontology: CL:1000742
Papers: Mapping the human kidney using single-cell genomics. Nature reviews. Nephrology 2022 (PMID 35301441)
Tissue: Renal glomerulus
Condition: normal

Marker genes (2):
- Pdgfrb (platelet derived growth factor receptor, beta polypeptide): review (PMID 35301441)
- Pdgfra (platelet derived growth factor receptor, alpha polypeptide): review (PMID 35301441)
